Organism: Homo sapiens
Source: ChEA3 tissue library, circulatory
Content: genes co-expressed with the factor in samples of this tissue

Co-expressed genes (300):
TMEM174, RP11-147B8.4, RP11-23J9.3, IGLV2-34, RP11-5P18.3, ZDHHC20P2, PRELID3BP2, RP11-339D20.1, OR10G6, RP11-126O22.5, SLC22A12, CTB-147N14.7, OR52Q1P, FGF6, CEACAM18, MTATP6P18, DUX4L52, OTOP2, HTR3A, VDAC1P13, CFAP53P1, AC079325.5, RP11-147I11.1, OR52K2, CRABP1,
FOXQ1, RP4-562J12.1, DRC11L, TCP11X1, MRM3P1, OR10J9P, OR2Y1, SLC6A18, MS4A18, PRM2, OR4D6, TAAR5, DCDC2C, AC011513.3, IGHV1OR21-1, OR2T5, RP11-1H8.6, OR2T29, CST9, CATSPER4, TRAV7, CYCTP, DNM1P49, HMHB1, IFNA10,
KRTAP9-8, OR7D4, REG3G, RP1-281E18.1, RP11-168J5.2, RP11-408E5.4, RP11-51L5.7, RP11-805L22.1, SOCS2P1, TRIM77BP, ZCCHC13, OR10G1P, RP11-513D4.3, KRTAP4-4, OR4A11P, OR8B8, KRTAP20-4, OR2T34, TPRX1P1, ISX, OR51G1, IQCF5, KRTAP6-3, OR5BS1, KLK13,
GLYCAM1, RP11-1166P10.8, SNX3P1Y, OR5A1, OR51A7, OR52E2, RP11-88L20.1, TRAV25, AC007908.1, OR7G3, RP11-3M1.3, OR3A5P, SETD6P1, OR51S1, RP11-112L18.1, TRBV25OR9-2, IFNA14, PTCHD3P3, HNRNPMP2, PADI6, CRYGB, OR13H1, KRTAP19-3, FOXR1, VN1R40P,
OR2T3, CXorf66, OR56A1, SPPL2C, OLFM1, NUP58P1, GJB1, GLRXP1, LL22NC03-88E1.17, DEFB118, ZNRF4, VN1R4, OR5D18, OR51A4, OR6C74, KRT76, OR4X1, OTOL1, OR1M1, OR4K14, RP1-81D8.5, TEKTL1, KIF2B, MSGN1, OR8K5,
KIR2DL1, FEZF1, OR4S2, SLC25A24P1, KRTAP10-4, FAM181A, ATOH1, KCNK16, OR4B1, KRTAP10-2, KRTAP10-8, LL0XNC01-16G2.1, CTC-311G1.2, RTL4, RP11-216P6.2, MRGPRG, TM4SF5, HTR1A, RP11-293B20.2, ACTRT2, RP1-200G19.1, RP11-216M21.9, MPPED1, BPIFB2, OR4S1,
IGHV3OR16-15, NEUROG3, RTP5, LHX3, KIR3DL3, KRT33A, EDN3, RP11-288C17.3, FGL1, DKK4, ANHX, OR13A1, FOXJ1, IFNA22P, PCSK6, F11, EIF4E1B, AC104451.2, RP11-342M1.6, KRT71, KLK12, KRT85, FRG2EP, ST6GALNAC2, NXF2,
PCDH8, OR10H5, CLDN25, OR4D9, CPXCR1, FAM236A, RP11-11A9.1, HOXD12, LY6L, OR14A2, PRUNE1P1, KIR2DL3, RP11-408A13.2, MRGPRX1, KRTAP16-1, RNASE13, ADGRA1, TRIM42, RHO, AF186192.5, OR52A1, NDUFA5P8, INS, CRYGC, S100A7P3,
OR4K17, RETNLB, OLIG3, OR5J2, LMX1A, CBY2, OR5V1, CYP2A7P1, CHGA, RP11-583F24.4, OR8B4, SLC6A19, GAL3ST1, KIR2DL4, CDX4, OR10D3, CCT8L2, OR8G1, GLYATL3, ZNF648, FAM47A, RP11-529P9.1, CCNB3, DEFB126, OR52L2P,
OR4D1, AC004899.3, SPMIP7, FBN3, AC019185.2, FGF4, OR5AU1, FCN2, MRPS21P6, COL6A5, TBATA, SLC22A7, OR2G3, RP11-287D1.3, OR10G8, OR6V1, PABPC1L2B, TRAV1-1, ORM2, MAGEA8, RP11-434H6.2, OR52E4, HSD3B2, OR4D10, OR1G1,
DEFB119, CTD-2105E13.6, RP5-859I17.3, LGALS16, LYZL1, OR51D1, IHH, KLK10, TFAMP2, LRRC52, TGIF2LX, ZNF285BP, PGLYRP3, RFX6, OR13C2, CCR8, ALOX15P2, ZNF971P, MAS1L, MAT1A, RP11-393B14.2, OR6B2, RP11-310E22.6, RP11-1033H12.3, PLA1A,
OR10P1, AC016831.6, RP11-451O18.1, OR10A3, WFDC10A, FUT5, EN2, TLX2, OR4H12P, LINC02572, NKX6-3, SLC4A9, ALPI, OR4L1, RP11-1137G4.4, INS-IGF2, FABP12, PSKH2, SH2D4B, RP11-126O22.8, GJB4, TTTY25P, MORC1, OR4M1, PRL

Transcription factor: TLX3 (T cell leukemia homeobox 3)
